lymphoplasmacytic lymphoma
Rattus norvegicus, Rat Genome Database disease ontology annotations

A B-cell lymphoma characterized by the accumulation of monoclonal cells in the bone marrow and peripheral lymphoid tissues, and associated with the production of serum immunoglobulin M (IgM) monoclonal protein.

Identifier: DOID:0060901
Synonyms: familial Waldenstrom's macroglobulinaemia; familial Waldenstrom macroglobulinaemia; familial Waldenstrom macroglobulinemia; familial Waldenstroms macroglobulinaemia; immunocytoma; lymphoplasmacytic lymphoma with IgM gammopathy
Parent terms: is a lymphoproliferative syndrome; is a vascular hemostatic disease; is a plasma cell neoplasm; is a B-cell lymphoma; is a Paraproteinemias; is a macroglobulinemia
Evidence codes: ISO sequence orthology

Genes annotated directly (7):
- Myd88 (MYD88, innate immune signal transduction adaptor): ISO from OMIM; ISO from ClinVar PMID:18669862; ISO from CTD PMID:30126942
- Gpx3 (glutathione peroxidase 3): ISO PMID:32763516
- Irf4 (interferon regulatory factor 4): ISO PMID:23355206
- Cxcr4 (C-X-C motif chemokine receptor 4): disease progression, ISO PMID:24711662
- Il10 (interleukin 10): ISO PMID:19573080
- Il6 (interleukin 6): ISO PMID:19573080
- Fcgr3a (Fc gamma receptor 3A): disease progression, ISO PMID:21564078 | treatment, ISO PMID:15659493

Shown not to apply (1):
- Il6 : no association, ISO PMID:19573080
